Organism: Homo sapiens
Source: Enrichr library Rare Diseases AutoRIF ARCHS4 Predictions
Set type: genes associated with a disease
Resource: https://amp.pharm.mssm.edu/geneshot/

Genes (200):
SH3BP5L, PTPN23, HNRNPUL1, GRINA, HNRNPUL2, WDR81, ATN1, TFE3, ZDHHC5, BLTP2, RRBP1, UBR4, ARHGEF2, SLC12A4, TNRC18, ZNF865, POM121, PPP1R9B, CMTR1, REXO1, LENG8, MOGS, ADD1, SYNGAP1, TMEM127,
MYH9, PPP1R12C, ANAPC2, LAMP1, SYMPK, USF2, ACAP3, GAK, WNK1, ARFGAP1, SCRIB, PPP6R1, FBXL19, SCAF1, MAPK8IP3, ZNF592, MEF2D, TCF20, CNOT12, ZNF316, HCFC1, PLXNB2, IGF2R, FURIN, GLYR1,
NDST1, FBRS, MINK1, TRRAP, IQSEC1, OGFR, KDM5C, SRCAP, TBC1D9B, SF1, WDTC1, CARM1, HTT, SEPTIN9, ZC3H7B, INF2, CLCN7, USP19, CLPTM1, ANO6, PLEKHM2, GIT1, NUCB1, RP11-958N24.1, UPF1,
PBX2, PPP3R1, NUMA1, PIEZO1, GPR107, BCL9L, ISY1-RAB43, NOP9, ANKRD52, NCOR2, ARHGAP35, NACC2, EIF4G1, AKT1, FLII, ATXN2L, HIRA, GANAB, SEC16A, GCN1, PACS1, PI4KA, SPTBN1, SMG5, TTYH3,
SIN3B, DGKZ, SLC39A7, POLR2A, ARF3, RAI1, PRKACA, MGRN1, GATAD2A, MYO9B, KHNYN, AP3D1, CLASRP, NFE2L1, SKI, RUSF1, AGPAT3, NOMO2, INTS1, NOMO1, DNAJC5, ARHGEF11, MAPKAPK2, STRN4, DNM2,
INPPL1, PRRC2A, TRAPPC10, ATXN7L3, PRRC2B, TLN1, SUN2, CIC, RAB35, U2AF2, CSNK1G2, NEURL4, SLC4A2, TNK2, RAPGEF1, ILRUN, PHRF1, DVL3, MPRIP, PKD1P1, HDLBP, CCAR2, ZMIZ2, DNAJB2, RXRA,
PCNX3, ULK1, GNB2, RAB5B, ACIN1, ZSWIM8, MARK2, BTBD2, SUPT6H, SPTAN1, CAMTA2, SNRNP70, XAB2, CABIN1, SH3GLB2, CDC42BPB, GNB1, CEP170B, BAZ2A, FAM168B, KDM2A, GBF1, CHMP4B, SBNO2, BAG6,
PLCG1, GAA, PIP5K1C, PACSIN2, KMT2B, TMEM259, SBF1, DAB2IP, MLLT6, TMEM63B, PNPLA6, TPCN1, TGOLN2, RALGDS, SRRM2, PRR12, ZER1, TAOK2, SREBF2, CLUH, DIDO1, MGAT4B, ATRN, ERF, SGSM2

Gene list: Jacobsen syndrome
